1-phosphatidylinositol-3-kinase activity
Rattus norvegicus, Gene Ontology annotations

Catalysis of the reaction: a 1-phosphatidyl-1D-myo-inositol + ATP = a 1-phosphatidyl-1D-myo-inositol 3-phosphate + ADP + H+.

Identifier: GO:0016303
Synonyms: 1-phosphatidylinositol 3-kinase activity; PI3-kinase activity; PI3K; PtdIns-3-kinase activity
Parent terms: is a phosphatidylinositol kinase activity
Aspect: molecular function
Evidence codes: IBA biological aspect of ancestor; IDA direct assay; IEA electronic annotation; ISO sequence orthology; ISS sequence or structural similarity; TAS traceable author statement

Genes annotated directly (10):
- Pik3cd (phosphatidylinositol-4,5-bisphosphate 3-kinase, catalytic subunit delta): enables, IEA; IBA
- Atm (ATM serine/threonine kinase): enables, ISO
- Pik3cg (phosphatidylinositol-4,5-bisphosphate 3-kinase, catalytic subunit gamma): enables, IDA PMID:12882977; ISO
- Pik3c3 (phosphatidylinositol 3-kinase, catalytic subunit type 3): enables, IDA PMID:12244116; IEA; ISS; IBA; 1 more
- Pik3c2a (phosphatidylinositol-4-phosphate 3-kinase, catalytic subunit type 2 alpha): enables, IEA; IBA; ISO
- Pik3ca (phosphatidylinositol-4,5-bisphosphate 3-kinase, catalytic subunit alpha): enables, IDA PMID:12882977; IEA; IBA; ISO
- Pik3c2g (phosphatidylinositol-4-phosphate 3-kinase, catalytic subunit type 2 gamma): enables, IDA PMID:9516481; IEA; IBA; ISO
- Pik3cb (phosphatidylinositol-4,5-bisphosphate 3-kinase, catalytic subunit beta): enables, IDA PMID:11931646; IDA PMID:12882977; IEA; IBA; 1 more
- Pik3r1 (phosphoinositide-3-kinase regulatory subunit 1): contributes to, IDA PMID:20236230 | enables, TAS PMID:8621382; IEA
- Pik3c2b (phosphatidylinositol-4-phosphate 3-kinase, catalytic subunit type 2 beta): enables, IEA; IBA; ISO
